Organism: Saccharomyces cerevisiae S288C
Source: Saccharomyces Genome Database phenotype annotations

Genes whose perturbation gives this phenotype (11):
- YAP1 (DNA-binding transcription factor YAP1): null, homozygous diploid PMID:18156292
- HEM1 (5-aminolevulinate synthase): null, heterozygous diploid PMID:18156292
- HEM3 (hydroxymethylbilane synthase): null, heterozygous diploid PMID:18156292
- HEM4 (uroporphyrinogen-III synthase HEM4): null, heterozygous diploid PMID:18156292
- HEM2 (porphobilinogen synthase HEM2): null, heterozygous diploid PMID:18156292
- HEM13 (coproporphyrinogen oxidase): null, heterozygous diploid PMID:18156292
- HEM15 (ferrochelatase HEM15): null, heterozygous diploid PMID:18156292
- CIN5 (Cin5p): null, homozygous diploid PMID:18156292
- HEM14 (oxygen-dependent protoporphyrinogen oxidase): null, heterozygous diploid PMID:18156292
- SOD2 (superoxide dismutase SOD2): null, homozygous diploid PMID:18156292
- HEM12 (uroporphyrinogen decarboxylase HEM12): null, heterozygous diploid PMID:18156292

Phenotype: resistance to chemicals: decreased (sampangine)
Parent terms: is a resistance to chemicals: decreased
